# vesiculobullous skin disease

Organism: Homo sapiens
Source: Harmonizome dataset DISEASES Text-mining Gene-Disease Association Evidence Scores
Set type: disease
Association: gene-disease associations from automated text-mining of biomedical literature
Measurement: association by text-mining

Genes (191):
COL7A1, LAMB3, COL17A1, LAMC2, KRT14, PLEC, KRT5, ITGB4, ITGA6, CD79A, LAMA3, KRT81, KRT9, KRT86, EXPH5, FERMT1, KRT1, LAMB2, DSP, FN1, DSG1, DST, FLII, KRT10, MED10,
NID1, FLG, LAMC1, KRT2, ASB14, TGM5, DES, CFP, KRT16, ELMO2, SPINK6, MMP1, FREM1, CDSN, COL16A1, HLA-DRB1, SPINK9, BMP1, DSG3, MATN1, KRTAP11-1, KRT6A, DSC2, STS, JUP,
APLF, KRT17, FREM3, TGFBI, KRT6B, MYL4, PKP1, TMIE, ERBIN, PCP2, AFP, NPNT, CD1B, IVL, GPC6, ITGA3, GFAP, DAPK3, C1orf167, ACHE, CPSF4, SLCO1B3, LAMB1, SNX9, MMP7,
FREM2, KRT15, GRIP1, WARS1, STUB1, LPP, G0S2, CD151, NHS, LINC00207, GOSR2, DUSP10, C3, HNMT, MMP14, BHLHE22, VCL, UROS, CTNND1, DDN, CLEC2A, AMELY, GPT2, SRRM2, MMP3,
FRAS1, TMPRSS13, EPRS1, HBEGF, AMELX, FCGR2B, BFSP2, CELSR3, TENM1, AMBN, LYZ, KRT12, DUSP5, DMD, GPR148, CD44, TGM1, CHRNE, COL4A2, TDG, SOX18, CKAP5, RAET1E, ZNF436, COL4A5,
GPR83, COL4A6, MBD4, SRRM1, MMP9, HSPA8, KLK11, PPL, C4A, RNASE3, GLB1, C5AR1, LAMA2, NCF1, FCGRT, KRT3, GBE1, ACP1, KRT4, GPT, PLOD1, RNASE2, DYNC1I2, TRADD, RAPGEF1,
HSPA1B, DUSP6, GZMM, AMPD1, COL4A4, COL4A1, HLA-DRB5, FBN1, HLA-G, EEF1A1P6, DCN, ID3, HLA-DRB4, GREM2, NEFM, PEPD, NHLRC1, LORICRIN, ATP2A2, PGM1, CD81, POMC, MBL2, RXRA, HSPA1A,
GLI2, RICTOR, CCL19, EEF1A1, MAPK8, FDPS, ANO1, COL4A3, COL3A1, HSP90AA1, P4HB, LUM, FURIN, ARG1, MMP13, F8
